Therapeutic Target Database, successful target

Drugs by highest clinical status
Approved: Methotrexate (modulator); Folic Acid (modulator)

Function: Transporter for the intake of folate. Uptake of folate in human placental choriocarcinoma cells occurs by a novel mechanism called potocytosis which functionally couples three components, namely the folate receptor, the folate transporter, and a V-type H(+)-pump.
Synonyms: Reduced folate carrier protein; RFC1; RFC; Placental folate transporter; Intestinal folate carrier 1; IFC-1; Folate transporter 1; FOLT; FLOT1
Gene: SLC19A1
Target: Solute carrier family 19 member 1 (SLC19A1)
